Indocyanine green acid form
Homo sapiens, Probes & Drugs

Targets (46):
- ABCC2 (ATP binding cassette subfamily C member 2): biochemical pActivity 6.0
- ADORA1 (adenosine A1 receptor): biochemical pActivity 4.66
- ADORA3 (adenosine A3 receptor): biochemical pActivity 5.52
- ADRA2B (adrenoceptor alpha 2B): biochemical pActivity 5.16
- ADRA2C (adrenoceptor alpha 2C): biochemical pActivity 5.01
- ADRB1 (adrenoceptor beta 1): biochemical pActivity 5.03
- AGTR1 (angiotensin II receptor type 1): biochemical pActivity 5.05
- AR (androgen receptor): biochemical pActivity 5.17
- AVPR1A (arginine vasopressin receptor 1A): biochemical pActivity 5.11
- BDKRB2 (bradykinin receptor B2): biochemical pActivity 4.58
- BLM (BLM RecQ like helicase): biochemical pActivity 4.5
- CCKAR (cholecystokinin A receptor): biochemical pActivity 4.72
- CCKBR (cholecystokinin B receptor): biochemical pActivity 5.04
- CHRM1 (cholinergic receptor muscarinic 1): biochemical pActivity 5.04
- CHRM3 (cholinergic receptor muscarinic 3): biochemical pActivity 4.89
- CNR1 (cannabinoid receptor 1): cellular pActivity 5.03
- DRD1 (dopamine receptor D1): cellular pActivity 4.57
- DRD2 (dopamine receptor D2): biochemical pActivity 5.06
- DRD3 (dopamine receptor D3): biochemical pActivity 5.06
- FFP: biochemical pActivity 4.3
- GABRA1 (gamma-aminobutyric acid type A receptor subunit alpha1): biochemical pActivity 4.75
- GHSR (growth hormone secretagogue receptor): biochemical pActivity 4.85
- HRH1 (histamine receptor H1): biochemical pActivity 5.08
- HRH2 (histamine receptor H2): cellular pActivity 4.62
- HRH3 (histamine receptor H3): biochemical pActivity 4.57
- HTR2C (5-hydroxytryptamine receptor 2C): biochemical pActivity 5.25
- HTR3A (5-hydroxytryptamine receptor 3A): biochemical pActivity 4.89
- KCNH2 (potassium voltage-gated channel subfamily H member 2): biochemical pActivity 5.19
- MLNR (motilin receptor): biochemical pActivity 4.64
- NR1I2 (nuclear receptor subfamily 1 group I member 2): biochemical pActivity 6.0
- OPRD1 (opioid receptor delta 1): biochemical pActivity 5.01
- OPRK1 (opioid receptor kappa 1): biochemical pActivity 4.89
- PDE3A (phosphodiesterase 3A): biochemical pActivity 4.54
- PDE4D (phosphodiesterase 4D): biochemical pActivity 5.64
- PGR (progesterone receptor): biochemical pActivity 5.47
- PTGS1 (prostaglandin-endoperoxide synthase 1): biochemical pActivity 4.68
- PTGS2 (prostaglandin-endoperoxide synthase 2): biochemical pActivity 5.07
- RORC (RAR related orphan receptor C): biochemical pActivity 4.45
- SLC22A7 (solute carrier family 22 member 7): cellular pActivity 5.94
- SLC29A1 (solute carrier family 29 member 1 (Augustine blood group)): biochemical pActivity 4.96
- SLC6A2 (solute carrier family 6 member 2): biochemical pActivity 5.28
- SLC6A3 (solute carrier family 6 member 3): biochemical pActivity 5.25
- SLC6A4 (solute carrier family 6 member 4): biochemical pActivity 4.92
- SLCO1B1 (solute carrier organic anion transporter family member 1B1): inhibitor
- SLCO2A1 (solute carrier organic anion transporter family member 2A1): cellular pActivity 4.46
- TBXA2R (thromboxane A2 receptor): biochemical pActivity 4.92
